protein localization to postsynaptic membrane (GO:1903539)
Caenorhabditis elegans, WormEnrichr library GO Biological Process GeneRIF Predicted zscore

Set type: genes predicted for the term from their co-expression with genes already linked to it

Genes (200):
abts-3, acr-12, acy-1, acy-2, aex-3, aex-6, amt-3, apt-9, arcp-1, arrd-17, avr-14, B0563.6, bam-2, bug-1, C06E7.2, C11E4.6, C26D10.6, C29H12.6, C35E7.2, C35E7.4, C46H11.10, cah-2, cah-6, ccb-1, cdka-1,
cest-19, cha-1, che-12, clh-2, clip-1, cmk-1, cpna-5, ctbp-1, cutl-15, cutl-26, daf-19, dat-1, degt-1, dgk-5, DH11.5, dop-5, dyc-1, dyf-6, egl-19, egl-2, exc-7, exp-2, F10E7.9, F20D6.8, F21C10.3,
F21D12.3, F28E10.1, F31E3.2, F32B5.7, F33G12.6, F42C5.9, F54E4.3, F54G2.1, feh-1, fmil-1, frm-3, frm-8, gar-2, gar-3, gbb-1, gbb-2, glc-3, glr-5, gpa-7, H01G02.3, H10E21.5, ilys-4, inpp-1, ins-1, inx-1,
jip-1, jnk-1, jph-1, K05F1.6, K09F5.6, kcnl-1, kin-29, lad-2, lev-1, lgc-39, lgc-55, lge-1, lim-9, lron-14, M03C11.1, madd-4, mapk-15, max-1, mec-2, mfsd-6, mpz-1, nca-2, ncx-4, nep-11, nep-21,
nep-26, nhr-1, nlf-1, nlg-1, nlr-1, npr-2, nrx-1, nssp-60, nssp-70, pde-1, pde-4, pef-1, pghm-1, pitp-1, pkc-1, plc-1, plx-2, ptb-1, ptl-1, ptp-1, ptp-3, ptr-5, qui-1, rab-3, rbf-1,
rga-6, rgs-1, rgs-6, rhgf-1, rig-3, rpy-1, rrc-1, sad-1, sem-4, shk-1, shl-1, sipa-1, slo-1, sng-1, snn-1, snt-1, snt-4, sol-1, ssu-2, sto-2, syd-1, T06F4.1, T06G6.3, T12A7.2, T13H5.1,
T28D6.4, T28D6.5, tag-180, tbc-16, tmem-132, tpa-1, tpan-1, trk-1, trpa-2, twk-17, twk-43, tyra-3, ubc-17, unc-1, unc-10, unc-103, unc-104, unc-13, unc-14, unc-17, unc-18, unc-2, unc-25, unc-36, unc-41,
unc-43, unc-46, unc-47, unc-58, unc-7, unc-73, unc-79, unc-8, unc-80, unc-86, unc-9, W03G11.4, W05H12.1, Y106G6G.2, Y64G10A.7, Y67A10A.7, Y6B3B.7, Y73F8A.5, Y97E10AR.1, Y97E10C.1, zag-1, ZC581.9, ZK265.7, ZK287.1, znf-474
